Transcription factor: CRX (cone-rod homeobox)
Species: Homo sapiens
Database: ChEA3 tissue library, upper GI
Content: genes co-expressed with the factor in samples of this tissue

Co-expressed genes (300):
CCDC144A, MCF2L2, RP11-286N22.8, TSLIG3C, ZC3H11D, SNX29P2, CA5A, KCNJ15, GBP4, SPATA6L, OPA3, SRD5A1, TCAF2, C5AR2, XAF1, ATXN3, FBXO15, KBTBD12, CYP46A1, FCRL5, FAM221A, SEC14L6, POTEC, SPP2, TMEM212,
GNRHR2, PARP15, RBM22P2, SLC35E3, ST3GAL2, IGHVII-30-43, GLIPR1L2, PAAF1, C2CD3, HTN1, KCNE1, MPV17L, MAB21L3, HERC2P8, LYRM7, FSIP2, RP11-313J2.1, TMEM45A, NUGGC, ARHGAP15, MS4A2, PLXDC1, RP11-749H20.3, ZNF506, CATSPERG,
HLA-DQA1, KLRD1, KCNV1, ZBTB8B, CLN5, TMC2, GPR137C, FKBP9P1, ZKSCAN3, HERC2P5, TPRXL, GRAMD4P3, WDPCP, CFAP69, CFAP54, ORAI2, L2HGDH, PROSER3, STK3, KIAA1328, SYT12, CLN3, CCDC122, XKR9, SFI1,
PGBD4, FCAR, FRK, RPAP2, KIR3DX1, RPS6KA5, TRIM69, LILRB4, RP5-1000K24.2, RP11-126M14.1, PCDHA4, KYNU, RNASEH2B, REL, LINC02898, SGK3, CCDC169, MOSPD2, ATP9B, CACNA1A, FAM228B, MYO15A, ZNF791, NEDD4, A1BG,
TCF21, SPTLC3, ADAM32, KCNE4, TRIM72, CATSPERB, KLHL33, SLC35D4, RASGRP4, SAG, F2RL3, CEACAM22P, ADAMTS4, CERS5, YIPF4, ZNF37BP, MR1, ASTN2, FTO, AC005255.6, SULT1B1, AP002962.1, IZUMO2, OPHN1, CYB5R5,
TTC7B, RP1-76C18.1, SANBR, LPAL2, MTO1, CHST12, INTU, HNRNPA1P54, NMNAT1, ZNF527, CDKL5, ZNF688, ASB3, TMTC3, SLC13A4, ADAMTSL3, DOCK8-AS1, ITK, XRCC2, ACAP1, KRT18P35, PLA2G4C, SLC60A2, DELEC1, AGMAT,
RP11-346I3.2, TRIM73, CYP4F8, CYSLTR1, RILPL1, ERCC4, TRIM56, USHBP1, NOPCHAP1, GTF2IRD2, SAGE1, ZNF397, TBC1D7, ZNF493, POU5F2, ZNF556, NFX1, METTL2B, AC008132.13, RP11-274M17.1, OR4N2, TRAPPC3L, ACOT11, ACBD7, ZBTB8A,
LILRA6, SSH1, C4orf36, TASL, TNFRSF9, RP11-222O23.1, MIPOL1, REXO1L1P, CICP27, TERF1P2, ABHD12B, TNFRSF13C, TRIM51FP, KLLN, CLDN11, GYG2P1, CNDP1, ATAD3C, KLHL34, ZNF114, APOBEC3D, PEX26, OPRD1, OR11A1, RP1-296G17.3,
NDUFB9P3, AL353898.1, FAM241A, CTD-2045M21.1, TFPI, TMEM91, MMS22L, ZNF471, DNAL1, GPALPP1, RP3-428A13.1, MINAR2, PCDHB1, RPSAP71, RPS4XP5, HCAR1, SCLY, ZNF37A, STPG1, RIPOR2, PUS7L, RP11-290O12.1, ZNHIT3, FBXL18, RP11-580J4.1,
SLC30A8, SNRPBP1, ABCC9, NABP1, TBC1D8B, GOLGA8G, NPS, CIBAR1P2, MTRFR, ZNF891, ZNF83, C15orf40, ASB4, PHLDB1, CCL5, C1QTNF2, NXNL2, GFI1B, ABRAXAS1, PTGIR, FAM111B, C2orf81, SCIN, RP11-252C24.2, GTF3AP6,
SHISA9, PSG6, AGGF1P10, LCLAT1, MOGAT3, RPL23AP56, GPM6A, GDPGP1, AIMP1P2, GPR35, SPINK9, NOX4, AC009299.4, RP4-552O12.1, AC131056.6, CT45A8, TMEM239, FGF23, QPRT, RNFT2, UNC13C, KCNJ2, CA14, SLC25A30, ASRGL1,
DAO, ADH4, MRI1, KPNA5, ZNF430, RP11-153M7.3, ZNF557, CTD-2267D19.7, RP11-111M22.2, CUL4AP1, ABC7-42418200C9.1, MARK2P10, TTC39B, DMAC2L, CRB1, ATG10, ACSM2A, RP11-347C12.12, AP1M1, CCDC30, LRRC36, ZNF347, CYP4F9P, SCAND2P, SLC24A2
